# ZNF579 (zinc finger protein 579)

Organism: Homo sapiens
Source: ChEA3 tissue library, cervix
Content: genes co-expressed with the factor in samples of this tissue

Co-expressed genes (300):
NR1H2, AC112497.1, ZNRF2P1, CTU1, TMUB1, RAB40C, MIF, RAB11B, MED25, NR2F6, PEMT, FBXL16, ZNF865, CCDC124, RTL8A, SOX18, ZNF768, AKT1S1, MAP1S, ZNF653, EFNA2, CDC34, FKBP8, ZNF628, ATN1,
WBP2, METTL26, SH2B2, CCDC102A, MBD6, RP11-80H5.5, MRPL4, SAMD10, POMGNT2, RP11-5A19.5, TICAM1, BARX1, BTBD2, ATP6V0C, ARL8A, SAMD1, MLF2, TRIR, SCAF1, SSTR5, TSR3, PLPPR2, ORAI1, MEF2B, EMC6,
OTX1, MAP2K7, C1QL1, ZNF385A, RTL8C, HSPBP1, ZNF358, ITPKA, JOSD2, NICOL1, CPTP, PIERCE1, TEAD4, SOX12, CDR2L, TCF3, SPATC1L, ZNF837, RNF44, NFKBIL1, SETD1A, ABCD1, RRAS, U2AF2, AC006011.4,
CARM1, FBRSL1, ZNF777, ZNF524, MRPS34, B4GALT2, EMD, SF3A2, PRR12, DMTN, DDX54, RNF208, HEY2, ZNF784, KRTAP5-1, PRR7, CAMSAP3, BBLN, VKORC1, TTC9B, CSNK1G2, PYCR1, PCGF2, ARHGDIA, P2RY11,
TMEM160, REPIN1, MCRIP2P1, GADD45GIP1, AC068134.10, GRIN2D, AC005077.14, CCNO, ZNF296, TLX3, RP13-128O4.3, RAVER1, ATP5MF-PTCD1, MPG, DOHH, CTXN1, TSC22D4, SLC25A6, GPX4, CYB5R3, HSD17B1P1, DDA1, FCHO1, CHERP, RAB5C,
C6orf136, WBP1LP2, FAM171A2, PRR14, MATK, DRD4, DOK4, PPAN-P2RY11, PEX14, PFN1, PPDPF, CALY, ANO8, CDC37, POLR2L, UBQLN4P1, ZIC2, MSLNL, TESK1, COPE, INO80E, MRPL41, CCER2, POLR2E, RNF126,
TLE5, STBD1, LYPD3, RPS11, BCKDK, MBOAT7, LMAN2, AC129492.1, MON1A, INO80B, SAP25, MNX1, MRPL28, RPL18, TMCC2, AMH, DNAAF5, ZYX, CLDND2, HMG20B, SPACDR, ZNF580, MAP3K10, ENDOG, RARA,
GJD3, KLF16, STX4, HOXC13, NUP62, SNRNP70, ELK1, RPL36, LHPP, LRRC26, GNMT, SGTA, FSCN1, CBX8, RNF187, UBL7, GARIN5A, UBE2M, CCDC107, GDI1, PTPN23, FAM174C, SHD, ALKBH7, RTN4RL2,
PWWP2B, C19orf73, NOC4L, GFY, MRPL12, ADAMTSL5, SIX2, SCAND1, THAP4, ISOC2, GET3, CYBA, DLX4, FAM78A, B4GALT3, PRKAR1B, TESC, IQSEC2, PTBP1, MEN1, STX10, YIPF2, CLPP, NRGN, AMHR2,
HYAL3, ENTREP3, EIF3G, SAC3D1, VPS37C, CRTC2, NME4, SDF4, SDHAF1, TAB1, TAF6, CHKB-CPT1B, ARRDC2, FDX2, BORCS6, IMPDH1, CPLX1, TWF2, PDE6G, ALG3, RTN4R, LTBR, RAD23A, GSK3A, GALR2,
ZNF787, CAMK2N2, LAGE3, SRM, MRPL43, PGAP6, FOXO6, MADCAM1, LIN7B, ZG16B, USF2, PRKCSH, NDUFB10, SLC25A22, ANKRD13B, CCDC86, TUFM, FBXL14, RP11-540D14.8, EFNA3, IDH3G, ISL2, MPV17L2, CAPNS1, FAM131C,
CCDC166, NKX2-8, STRN4, RNF220, SDF2L1, CDC42EP1, UBQLN4, SIRT6, PHETA1, MRPS12, IRF3, PDF, CNOT3, DOT1L, RP11-736N17.11, TMEM259, FLOT2, AGAP3, ASPHD1, SELENOO, MRPL34, RPS15, PTOV1, CRIP1, ANKRD24
